celiac disease
Xenopus tropicalis, Alliance of Genome Resources disease annotations

An autoimmune disease of gastrointestinal tract that is caused by a reaction located in small intestine to gliadin, a prolamin (gluten protein) found in wheat, and similar proteins found in the crops of the tribe Triticeae. The disease is associated with HLA-DQ gene. It has symptom abdominal pain, has symptom constipation, has symptom diarrhea, has symptom nausea and vomiting, and has symptom loss of appetite.

Identifier: DOID:10608
Synonyms: celiac sprue; coeliac disease; Gluten Enteropathies; Gluten Enteropathy; Gluten-Sensitive Enteropathies; gluten-sensitive enteropathy
Parent terms: is a autoimmune disease of gastrointestinal tract; is a Malabsorption Syndromes
Evidence codes: IEA electronic annotation

Associated genes (10):
- pon2 (paraoxonase 2): marker via orthology, IEA based on PON1 (Hsa), PON3 (Hsa)
- mhc2-dab (major histocompatibility complex, class II, DA beta): implicated via orthology, IEA based on HLA-DQB1 (Hsa), HLA-DRB1 (Hsa); IEA based on HLA-DQB1 (Hsa)
- f2 (coagulation factor II, thrombin): implicated via orthology, IEA based on F2 (Hsa)
- il6 (interleukin 6): implicated via orthology, IEA based on IL6 (Hsa)
- cd14 (CD14 molecule): implicated via orthology, IEA based on CD14 (Hsa)
- ctla4 (cytotoxic T-lymphocyte associated protein 4): implicated via orthology, IEA based on CTLA4 (Hsa)
- mhc2-daa (major histocompatibility complex, class II, DA alpha): implicated via orthology, IEA based on HLA-DQA1 (Hsa)
- il10 (interleukin 10): marker via orthology, IEA based on IL10 (Hsa)
- icos (inducible T-cell costimulator): implicated via orthology, IEA based on ICOS (Hsa)
- ifng (interferon gamma): marker via orthology, IEA based on IFNG (Hsa)
